metanephric ascending thin limb development
Macaca mulatta, Gene Ontology annotations

The process whose specific outcome is the progression of a metanephric ascending thin limb over time, from its formation to the mature structure. The metanephric ascending thin limb is a segment of a nephron tubule in the metanephros lying in the inner medulla that is permeable to ions but not to water and has a simple epithelium; active transepithelial solute transport is absent.

Identifier: GO:0072218
Parent terms: is a ascending thin limb development; is a metanephric nephron tubule development; part of metanephric loop of Henle development
Aspect: biological process
Evidence codes: IEA electronic annotation

Genes annotated directly (3):
- UMOD (uromodulin): involved in, IEA
- PKD2 (polycystin 2, transient receptor potential cation channel): involved in, IEA
- PKD1 (polycystin 1, transient receptor potential channel interacting): involved in, IEA
